Organism: Drosophila melanogaster
Source: FlyBase phenotype annotations (phenotypic class, or the anatomical structure affected)

Genes whose perturbation gives this phenotype (1):
- pros (prospero): pros<14> PMID:8287801

Further genes annotated to more specific terms (23):
- if (inflated)
- Dr (Drop)
- tin (tinman)
- wg (wingless)
- rho (rhomboid)
- kn (knot)
- ap (apterous)
- numb (numb)
- Tig (Tiggrin)
- ab (abrupt)
- N (Notch)
- LanA (Laminin A)
- spdo (sanpodo)
- spi (spitz)
- pon (partner of numb)
- Fas3 (Fasciclin 3)
- htl (heartless)
- eve (even skipped)
- mys (myospheroid)
- drl (derailed)
- Egfr (Epidermal growth factor receptor)
- vn (vein)
- insc (inscuteable)

Phenotype: hypodermal muscle cell of larval abdominal 4
Any muscle cell (FBbt:00005074) that is part of some hypodermal muscle of larval abdominal 4 (FBbt:00058585).
Identifier: FBbt:00000772
Parent terms: is a hypodermal muscle cell of A1-7; part of hypodermal muscle of larval abdominal 4
Child terms with annotated genes: abdominal 4 acute muscle cell (16); abdominal 4 oblique muscle cell (9); abdominal 4 longitudinal muscle cell (9); abdominal 4 transverse muscle cell (10)
